phosphatidylinositol-3-phosphate phosphatase activity
Xenopus tropicalis, Gene Ontology annotations

Catalysis of the reaction: 1-phosphatidyl-1D-myo-inositol 3-phosphate + H2O = 1-phosphatidyl-1D-myo-inositol + phosphate.

Identifier: GO:0004438
Synonyms: phosphatidylinositol-3-phosphatase activity
Parent terms: is a phosphatidylinositol monophosphate phosphatase activity
Aspect: molecular function
Evidence codes: IBA biological aspect of ancestor; IEA electronic annotation; ISS sequence or structural similarity

Genes annotated directly (6):
- mtmr1 (myotubularin related protein 1): enables, ISS; IBA
- sacm1l (SAC1 like phosphatidylinositide phosphatase): enables, IEA
- mtmr14 (myotubularin related protein 14): enables, IEA; IBA
- mtmr3 (myotubularin related protein 3): enables, IEA; IBA
- pten (phosphatase and tensin homolog): enables, IEA
- mtmr4 (myotubularin related protein 4): enables, IEA; IBA

Genes annotated directly: enables, IBA (4):
mtmr6 mtmr7 mtmr2 mtm1
